hydroxymethylpyrimidine kinase activity
Schizosaccharomyces pombe, Gene Ontology annotations

Catalysis of the reaction: 4-amino-5-hydroxymethyl-2-methylpyrimidine + ATP = 4-amino-2-methyl-5-phosphomethylpyrimidine + ADP + 2 H+.

Identifier: GO:0008902
Parent terms: is a kinase activity; is a phosphotransferase activity, alcohol group as acceptor
Aspect: molecular function
Evidence codes: IBA biological aspect of ancestor; IEA electronic annotation

Genes annotated directly (3):
- SPOM_SPCC18B5.05C (phosphomethylpyrimidine kinase): enables, IEA; IBA
- thi201 (phosphomethylpyrimidine kinase Thi201): enables, IEA; IBA
- thi20 (phosphomethylpyrimidine kinase Thi20): enables, IEA; IBA
